GO term: regulation of asymmetric cell division
Species: Drosophila melanogaster
Database: Gene Ontology annotations
Description: Any process that modulates the frequency, rate or extent of asymmetric cell division.
Identifier: GO:0009786
Parent terms: is a regulation of cell division
Regulates: regulates asymmetric cell division
Aspect: biological process
Evidence codes: IBA biological aspect of ancestor; IDA direct assay; IMP mutant phenotype

Genes annotated directly (3):
- insc (inscuteable): involved in, IMP PMID:19088087; IBA
- loco (locomotion defects): involved in, IDA PMID:15937221
- numb (numb): involved in, IMP PMID:19088087
